Organism: Homo sapiens
Source: Harmonizome dataset Achilles Cell Line Gene Essentiality Profiles
Set type: cell line
Association: gene-cell line associations by sensitivity of cell line to gene knockdown
Measurement: relative cell proliferation

Increased fitness (261):
ENO1, UBL4A, SLC3A2, PNPLA6, PDHA1, PLPPR1, PDHB, H4C5, BCL7A, PLCB2, AKR1A1, PGAM1, CHRD, HSPA8, EAF2, APOBEC3G, ADD1, PDAP1, TWIST1, PAX8, GPR19, DNAJC6, KLRB1, PCDHGB1, BARHL1,
TIRAP, WDR54, VILL, SOX14, TMC7, TRIM7, ASRGL1, CD207, PLOD2, PPP1R3F, APOBEC3H, CISH, TNFRSF14, NR1I2, DLAT, OIT3, PHACTR3, TREML2, GSS, CCND3, BGLAP, SLC22A7, ARF1, TIMP3, ADRB3,
AKR7A2P1, PHKG2, OR2T12, CTDSP1, PPP2R3B, ZNF584, AKNA, TNP1, LAMA2, FCGR1A, INMT, P2RX2, PDE9A, EYS, CUL9, H4C16, HSD17B1, PTGDS, EPB41L1, PMF1-BGLAP, GPR146, GCKR, HSD17B11, PCLO, KAT6A,
TSPO, PCCA, FOXL1, BMPR1A, KLK11, PREX1, SERHL, GPSM1, CNP, SLC25A4, ATP6V0E2, PRR15L, AANAT, PIAS4, TRIM6, PCSK6, DHFR, ACSM1, FRMPD2, TFAP4, HSD11B1L, GUK1, SLC33A1, HMGN2, RUNDC3A,
TPST2, ANKFY1, PRPH2, PPP3CA, SIRT5, CSK, TMOD4, SERPINB12, ALG10B, MAFK, PRSS35, ZNF688, DYRK1B, PQBP1, KIR2DL4, GRK1, CYP11A1, NPTX2, ZNRF2, GUCY1A2, TNFRSF13C, THRA, WTAP, CCL26, PSMF1,
PEG3, MBOAT7, COL8A1, SLC6A20, SLX9, SOCS4, TUFT1, MAP3K1, ZNF462, MORC3, PSMD5, PARP16, NECTIN2, VANGL1, PLPPR2, CACNA2D1, RRAGB, PCDHGB3, FOXD1, ARHGEF15, CBLIF, KLF5, MID1, RNASE4, SRI,
RCN2, AIF1L, CCNT1, DPYD, CBX6, MMP28, HEMK1, ATG4B, GABRA3, U2AF1L4, SLC7A5, ATP13A2, CERS5, P2RY8, RAB11FIP5, NEK11, ZP3, ATP6V1B1, CYP4A22, OR1B1, LOC647208, FHIT, GNAI2, ZNF77, ZNF211,
KIF5A, PLAAT1, UCK2, CARS1, MUL1, PON2, PRICKLE4, DNAJB4, GDF10, PBK, OR12D3, IFNK, CLASRP, ATP1A4, PDIA6, TNFAIP8L2-SCNM1, NSRP1, H4C13, DNAH5, TATDN2, FUBP3, RANBP9, AXIN2, RNF112, PPTC7,
TWF1, ADAMTS10, UBC, PLXNA4, OR5AU1, DERA, TRIB3, RAB36, OGFOD2, TEX30, TSKU, SLC2A1, MAP3K4, DDIT4, TMPRSS13, TRPM1, KAT14, AKR7A2, GUSBP1, CCR1, LRRFIP2, JAG2, KLRC3, EML2, GAL,
CHEK2, KLK15, VPS13B, PDCD1, B3GNT4, RASAL1, ELMO2, PDCD1LG2, POU2AF1, ARHGDIG, SUCLG2, TDRD9, PLOD1, RNF149, GLUD2, MKRN1, ZIM2, NR1H4, SLC6A8, HOXA9, TAS2R45, ACOX3, KLK8, PRKCI, PPP1R16B,
IL4R, ARPC4-TTLL3, BRMS1, DNA2, ZNF473, FZD4, CNGA3, GVINP1, NFKBIA, RNASEH2A, SEC22C

Decreased fitness (346):
PSAT1, CPSF3, EIF3J, ATP5PO, TSC2, MTCH2, DHX8, WDR33, SSH3, TRAPPC8, ANAPC5, HSPD1, DLST, EXOSC8, POLR3B, TMEM126B, UBA3, IK, ADI1, GOT2, ATP5PB, SBNO1, SRSF2, RPS17, CYC1,
DNAJA3, RBMXL1, PRCC, PRPF3, NDUFB10, AGBL2, ABCB7, PLS3, SARS1, SFXN1, DRD3, POLR2G, HNRNPL, RBMX, SYT13, HNRNPA3, NUP155, U2SURP, ATR, ATF4, CRELD2, GPR135, PPP1R9A, TBL3, USP6,
PI4KB, SLC16A14, PLXNB1, NPC2, OR51T1, KCNJ2, LSM2, TUBG1, SLAMF1, USP5, NDUFB7, UTP4, ACAD9, CTR9, MTHFD1, DHX37, EIF5A, LBP, THBS1, RBM26, ATP5F1A, DDX52, KAT8, URI1, ATP5MF-PTCD1,
GADD45G, MED16, RPP40, FAU, KRT17, PSMB1, DDX27, POLR2B, UQCRC2, XBP1, COX11, CDC5L, GALE, SON, VPS29, COPS5, LEO1, CPPED1, MMP27, NCAN, ATP5F1C, TBL1XR1, AHCY, RPS12, SPRY4,
NDUFS1, RBM25, SRBD1, BUB1, ALDOA, BCL2L2-PABPN1, MAX, ARID1B, ELL, TRIP12, PSMA2, HCCS, NDUFV1, SLC36A1, PARP14, RPS15A, SLC35E1, EIF4G1, PABPN1, SAFB, CHN1, SLC4A8, TOP2A, DPP9, COPB2,
CASP8AP2, USP7, RBBP6, EIF2S2, NDUFA10, NDUFA9, ILF2, EBNA1BP2, PRPF6, NDUFA11, HNRNPA3P1, CASP6, CHD1, PPIL4, ANPEP, POLR1F, SLC34A2, ADSL, AQP12A, PSMD12, EIF5AL1, ZNF358, SRSF1, RNF167, LSM6,
BRAF, SSX3, PSMC5, RPS25, SRRT, EIF6, LDHA, EFNB2, FCGR2C, POLRMT, SQOR, PPP2R2A, TNPO1, LTBR, PAFAH1B1, SDHC, SNX29, NUTF2, HSD17B10, PRP4K, IGBP1P1, RNF40, EIF4E, ERCC2, HACL1,
METAP2, ILF3, GPR160, BRI3, OGDH, RPS18, PPP1R14C, RNF130, CLDN3, CCNK, UBB, PPIE, SRSF3, ATIC, TAF8, SAP30L, HMGN1, EFEMP1, NUP98, SLC10A4, COG3, YME1L1, ZNF737, ATP5PD, RBM8A,
DCST1, MAGI1, SEPHS1, YWHAQ, RBM19, CSE1L, SLC12A2, CENPA, TOMM40, TRPS1, DDX3X, RAC3, PAQR4, IFNA5, ZC3H18, GPR119, RSPO3, ZNF329, CCT5, IL12A, HNRNPR, SLC26A11, IARS2, DCTN1, CBL,
PIK3CA, GAPDH, EIF3I, IL21, SUPT6H, IKZF2, KISS1R, EIF2B5, RNF212, UBE2I, RBM39, COX4I1, FERMT1, PI4KA, DDB1, ST8SIA2, PPP2R5A, PSMD11, ELP1, PCBP1, NDUFAB1, RPN1, SRSF7, PAICS, SLC26A6,
SRRM1, BCS1L, RUVBL1, PGAP1, CYB5R3, NAA25, ZNF793, PMF1, SIRT3, PSTPIP2, NUP160, POLA1, OSTM1, UQCRQ, POC1A, CRYAA, OR8A1, RAD17, SPTLC2, CSTB, FUS, CHN2, ZNF623, BACH2, GPR174,
COL7A1, MCM2, LOC729739, MTREX, ZNF468, MCM3, FBXW7, POLR2I, MYH7, PRPF8, UBTF, PSMA4, DHX30, NRBP1, SLC12A1, NDUFS7, OR7A5, CPM, NDUFB4, WEE1, CACNA2D4, TPO, RPS3A, DIO2, AATF,
PI4KAP2, NAT10, DDX21, VCP, DECR1, PROC, ITGA6, ARID4A, SUPT16H, ZNF485, PLXND1, GPN3, MYBBP1A, RPA3, UBE4B, NAT8B, MED20, HLA-DQB2, NCBP2, MGAT1, CLPB, PRDM2, TAS2R10, ARG2, CKM,
CLCN1, SLU7, MKX, BRD2, PLA2G6, CBR3, H3-4, OIP5, PRPF18, NOCT, PAX4, HNRNPK, NDUFA1, RPL6, MTOR, BRAP, RARS1, ESX1, SLC35E4, SLK, CBX2

Gene list: RKO
